Organism: Homo sapiens
Source: CellMarker 2.0
Tissue: Colon
Condition: normal

Marker genes (14):
- CA4 (carbonic anhydrase 4): experiment (PMID 31753849)
- CA7 (carbonic anhydrase 7): experiment (PMID 31753849)
- CDK6 (cyclin dependent kinase 6): experiment (PMID 31753849)
- CLCA1 (chloride channel accessory 1): experiment (PMID 35158099)
- FABP5 (fatty acid binding protein 5): experiment (PMID 31753849)
- FKBP1A (FKBP prolyl isomerase 1A): experiment (PMID 31753849)
- ITLN1 (intelectin 1): experiment (PMID 35158099)
- LCN2 (lipocalin 2): experiment (PMID 31753849)
- LYZ (lysozyme): experiment (PMID 31753849)
- MUC2 (mucin 2, oligomeric mucus/gel-forming): experiment (PMID 35158099)
- MUC4 (mucin 4, cell surface associated): experiment (PMID 31753849)
- PLA2G2A (phospholipase A2 group IIA): experiment (PMID 31753849)
- SOX9 (SRY-box transcription factor 9): experiment (PMID 31753849)
- SPIB (Spi-B transcription factor): experiment (PMID 31753849)

Cell type: Progenitor cell, Colon
Cell Ontology: CL:0011026
Papers: Single-cell transcriptome analysis reveals differential nutrient absorption functions in human intestine. The Journal of experimental medicine 2019 (PMID 31753849) | Single-Cell Analysis Reveals Unexpected Cellular Changes and Transposon Expression Signatures in the Colonic Epithelium of Treatment-Naive Adult Crohn's Disease Patients. Cellular and molecular gastroenterology and hepatology 2022 (PMID 35158099)
